MDM1 (Homo sapiens): relations recorded in MSigDB transcription factor motif sets

MDM1 has its expression controlled by LEF1; MYB; POU3F2; SP1; TCF3.